Gene list: LINC02166
Species: Homo sapiens
Database: Enrichr library lncHUB lncRNA Co-Expression
Set type: genes whose expression correlates most with the named gene across public RNA-seq samples
Resource: https://amp.pharm.mssm.edu/lnchub/

Genes (100):
- DRC2 (dynein regulatory complex subunit 2)
- ARMC3 (armadillo repeat containing 3)
- DRC3 (dynein regulatory complex subunit 3)
- CIMAP3 (ciliary microtubule associated protein 3)
- TEKT4 (tektin 4)
- CFAP73 (cilia and flagella associated protein 73)
- LRRC71 (leucine rich repeat containing 71)
- TEKT1 (tektin 1)
- LOC102723475 (potassium voltage-gated channel subfamily E regulatory subunit 1B)
- PIERCE1 (piercer of microtubule wall 1)
- ZMYND10 (zinc finger MYND-type containing 10)
- TPPP3 (tubulin polymerization promoting protein family member 3)
- GAS2L2 (growth arrest specific 2 like 2)
- CFAP90 (cilia and flagella associated protein 90)
- DNAJB13 (DnaJ heat shock protein family (Hsp40) member B13)
- ANKRD66 (ankyrin repeat domain 66)
- SAXO4 (stabilizer of axonemal microtubules 4)
- CCDC17 (coiled-coil domain containing 17)
- CROCC2 (ciliary rootlet coiled-coil, rootletin family member 2)
- DYDC2 (DPY30 domain containing 2)
- CNGA4 (cyclic nucleotide gated channel subunit alpha 4)
- DNAI1 (dynein axonemal intermediate chain 1)
- CATSPERD (catsper channel auxiliary subunit delta)
- FANK1 (fibronectin type III and ankyrin repeat domains 1)
- LRRC43 (leucine rich repeat containing 43)
- SPEF1 (sperm flagellar and cilia associated 1)
- MORN2 (MORN repeat containing 2)
- SPMIP6 (sperm microtubule inner protein 6)
- TMEM190 (transmembrane protein 190)
- DRC12 (dynein regulatory complex subunit 12 homolog)
- CIMIP6 (ciliary microtubule inner protein 6)
- OSCP1 (organic solute carrier partner 1)
- LRRC46 (leucine rich repeat containing 46)
- DRC7 (dynein regulatory complex subunit 7)
- SPA17 (sperm autoantigenic protein 17)
- C22orf15 (chromosome 22 open reading frame 15)
- CIMIP1 (ciliary microtubule inner protein 1)
- CFAP107 (cilia and flagella associated protein 107)
- DNAAF3 (dynein axonemal assembly factor 3)
- CFAP157 (cilia and flagella associated protein 157)
- CFAP144 (cilia and flagella associated protein 144)
- LRRC18 (leucine rich repeat containing 18)
- STOML3 (stomatin like 3)
- ERLN (endoregulin)
- LRRC23 (leucine rich repeat containing 23)
- CFAP45 (cilia and flagella associated protein 45)
- CCDC40 (coiled-coil domain 40 molecular ruler complex subunit)
- CFAP65 (cilia and flagella associated protein 65)
- FOXJ1 (forkhead box J1)
- CIBAR2 (CBY1 interacting BAR domain containing 2)
- DRC1 (dynein regulatory complex subunit 1)
- ODAD4 (outer dynein arm docking complex subunit 4)
- AKAP14 (A-kinase anchoring protein 14)
- CFAP184 (cilia and flagella associated protein 184)
- ENO4 (enolase 4)
- AGBL2 (AGBL carboxypeptidase 2)
- TTC21A (tetratricopeptide repeat domain 21A)
- NME9 (NME/NM23 family member 9)
- TUBA4B (tubulin alpha 4b)
- TSNAXIP1 (translin associated factor X interacting protein 1)
- DRC10 (dynein regulatory complex subunit 10)
- C6orf118 (chromosome 6 open reading frame 118)
- CATIP (ciliogenesis associated TTC17 interacting protein)
- DNAAF6 (dynein axonemal assembly factor 6)
- WDR38 (WD repeat domain 38)
- CFAP53 (cilia and flagella associated protein 53)
- ODAD1 (outer dynein arm docking complex subunit 1)
- WDR93 (WD repeat domain 93)
- AK7 (adenylate kinase 7)
- LRRC74B (leucine rich repeat containing 74B)
- CCDC78 (coiled-coil domain containing 78)
- CLXN (calaxin)
- C11orf97 (chromosome 11 open reading frame 97)
- APOBEC4 (apolipoprotein B mRNA editing enzyme catalytic polypeptide like 4)
- RIBC1 (RIB43A domain with coiled-coils 1)
- ROPN1L (rhophilin associated tail protein 1 like)
- RSPH4A (radial spoke head component 4A)
- RSPH1 (radial spoke head component 1)
- CFAP43 (cilia and flagella associated protein 43)
- DYNLRB2 (dynein light chain roadblock-type 2)
- VWA3A (von Willebrand factor A domain containing 3A)
- SPAG8 (sperm associated antigen 8)
- CFAP100 (cilia and flagella associated protein 100)
- CFAP57 (cilia and flagella associated protein 57)
- PPIL6 (peptidylprolyl isomerase like 6)
- CAPSL (calcyphosine like)
- TEKT2 (tektin 2)
- DYDC1 (DPY30 domain containing 1)
- DYNLT4 (dynein light chain Tctex-type 4)
- CFAP99 (cilia and flagella associated protein 99)
- DNAAF8 (dynein axonemal assembly factor 8)
- DNAI2 (dynein axonemal intermediate chain 2)
- DNAAF1 (dynein axonemal assembly factor 1)
- CDHR4 (cadherin related family member 4)
- CFAP206 (cilia and flagella associated protein 206)
- EFCAB12 (EF-hand calcium binding domain 12)
- MORN5 (MORN repeat containing 5)
- CFAP276 (cilia and flagella associated protein 276)
- CFAP77 (cilia and flagella associated protein 77)
- CFAP161 (cilia and flagella associated protein 161)
